# orchitis

Organism: Xenopus tropicalis
Source: Alliance of Genome Resources disease annotations
Evidence codes: IEA electronic annotation

Inflammation of a TESTIS. It has many features of EPIDIDYMITIS, such as swollen SCROTUM; PAIN; PYURIA; and FEVER. It is usually related to infections in the URINARY TRACT, which likely spread to the EPIDIDYMIS and then the TESTIS through either the VAS DEFERENS or the lymphatics of the SPERMATIC CORD.

Associated genes (10):
- ccl5 (chemokine (C-C motif) ligand 5): implicated via orthology, IEA based on Ccl5 (Rno)
- ccr2 (chemokine (C-C motif) receptor 2): marker via orthology, IEA based on Ccr5 (Rno)
- cd86 (T-lymphocyte activation antigen CD86): marker via orthology, IEA based on Cd86 (Rno)
- hnrnph1 (heterogeneous nuclear ribonucleoprotein H1): implicated via orthology, IEA based on Hnrnph1 (Rno)
- hspd1 (heat shock protein family D (Hsp60) member 1): implicated via orthology, IEA based on Hspd1 (Rno)
- il6r (interleukin 6 receptor): marker via orthology, IEA based on Il6r (Rno)
- inha (inhibin subunit alpha): marker via orthology, IEA based on Inha (Rno)
- pecam1 (platelet and endothelial cell adhesion molecule 1): marker via orthology, IEA based on Pecam1 (Rno)
- serpina1 (serpin peptidase inhibitor, clade A (alpha-1 antiproteinase, antitrypsin), member 1): marker via orthology, IEA based on Serpina1 (Rno)
- tbx21 (T-box 21): marker via orthology, IEA based on Tbx21 (Rno)

Identifier: DOID:2518
Synonyms: inflammation of testis; Orchitides; orchititis
Parent terms: is a testicular disease
